Relations of Homo sapiens SPIN4 in curated interaction databases, through Pathway Commons

SPIN4 interacts with DCAF16 (BioGRID) [PMID 33636084, 33961781]; DDB1 (BioGRID) [PMID 33636084]; ELAVL1 (BioGRID) [PMID 19322201]; FBXO11 (BioGRID) [PMID 33961781]; MAPT (IntAct) [PMID 35063084]; MBL2 (BioGRID) [PMID 33961781]; NXF1 (BioGRID) [PMID 22658674]; OBSL1 (BioGRID) [PMID 31343991]; PKLR (BioGRID) [PMID 33961781]; PRMT6 (BioGRID) [PMID 33961781]; PRTN3 (BioGRID) [PMID 33961781]; SHMT2 (BioGRID) [PMID 22658674]; SNX27 (BioGRID) [PMID 34315543]; SPIN1 (BioGRID) [PMID 26186194, 33961781]; TPK1 (BioGRID) [PMID 33961781]; ZRANB1 (BioGRID) [PMID 35944360].